neuroepithelial cell
Danio rerio, ZFIN single-gene phenotypes, by affected structure or process

Identifier: ZFA:0009306
Synonyms: neuroepithelial cells
Parent terms: is a anatomical entity; is a cell
Aspect: zebrafish anatomy

Genes whose perturbation gives this phenotype (28):
- lrp2a (low density lipoprotein receptor-related protein 2a): (receptor-mediated endocytosis decreased process quality) lrp2a<mw1/mw1> (AB) ZDB-PUB-220819-5
- sec61a1a (SEC61 translocon subunit alpha 1a): (filamentous actin decreased amount) sec61a1a<c163/c163> (AB) ZDB-PUB-111011-18
- yug: (poorly differentiated) yug<tc1/tc1> ZDB-PUB-970210-19
- polr1d (RNA polymerase I and III subunit D): (apoptotic) polr1d<hi2393Tg/hi2393Tg> ZDB-PUB-160725-1; (apoptotic) polr1d<hi2393Tg/hi2393Tg>; ir937Tg ZDB-PUB-160725-1
- sbno2a (strawberry notch homolog 2a): (dislocated ventricular system dorsal side) WT + MO1-sbno2a ZDB-PUB-111011-8
- ocrl (OCRL inositol polyphosphate-5-phosphatase): (receptor-mediated endocytosis decreased process quality) ocrl<sa11582/sa11582> (AB) ZDB-PUB-220819-5; (receptor recycling decreased process quality) ocrl<sa11582/sa11582> (AB) ZDB-PUB-220819-5
- mib1 (MIB E3 ubiquitin protein ligase 1): (circular) mib1<ta52b/ta52b> ZDB-PUB-090828-23; (circular) mib1<tfi91/tfi91> ZDB-PUB-090828-23
- cdh2 (cadherin 2, type 1, N-cadherin (neuronal)): (apical-basal polarity) cdh2<m117/m117> ZDB-PUB-090921-21; (morphology) cdh2<fr7/fr7> ZDB-PUB-020716-24; (displaced to fourth ventricle) WT + MO1-cdh2 ZDB-PUB-020716-24; 1 more
- spw: (apoptotic) spw<m332/m332> (AB) ZDB-PUB-970210-18
- ppp1r12a (protein phosphatase 1, regulatory subunit 12A): (actin filament decreased accumulation midbrain hindbrain boundary basal region) AB + MO2-ppp1r12a ZDB-PUB-141203-64
- rgma (repulsive guidance molecule BMP co-receptor a): (cell morphogenesis process quality) AB + MO2-rgma ZDB-PUB-190811-5; (cell morphogenesis process quality) AB + CRISPR1-rgma + CRISPR2-rgma ZDB-PUB-190811-5
- aoi: (apoptotic) aoi<tr222d/tr222d> ZDB-PUB-970210-19
- crb2a (crumbs cell polarity complex component 2a): (positional polarity) crb2a<m289/m289> ZDB-PUB-100119-19
- lin7c (lin-7 cell polarity scaffold C): (apical-basal polarity) AB + MO1-lin7c ZDB-PUB-090921-21; (apical surface morphology) AB + MO2-lin7c ZDB-PUB-090921-21
- cldn5a (claudin 5a): (bicellular tight junction increased permeability) AB + MO2-cldn5a ZDB-PUB-100119-19
- hmox1a (heme oxygenase 1a): (decreased amount) WT + MO2-hmox1a ZDB-PUB-160902-5
- pals1a (protein associated with LIN7 1, MAGUK p55 family member a): (apical part of cell decreased width) pals1a<m227/m227> ZDB-PUB-080825-24; (positional polarity) pals1a<m520/m520> ZDB-PUB-100119-19
- polr1c (RNA polymerase I and III subunit C): (apoptotic) polr1c<hi1124Tg/hi1124Tg>; ir937Tg ZDB-PUB-160725-1; (apoptotic) polr1c<hi1124Tg/hi1124Tg> ZDB-PUB-160725-1
- kcng4b (potassium voltage-gated channel modifier subfamily G member 4b): (cell population proliferation increased occurrence) kcng4b<sq300Gt/sq300Gt> ZDB-PUB-161013-4; (spatial pattern) AB + MO1-kcng4b ZDB-PUB-161013-4; (increased distribution) kcng4b<sq300Gt/sq300Gt> ZDB-PUB-161013-4
- prkci (protein kinase C, iota): (cell-cell junction broken) WT + MO1-prkci ZDB-PUB-110131-12
- polr1b (RNA polymerase I subunit B): (apoptotic process increased occurrence) ba2Tg + MO1-polr1b ZDB-PUB-191029-1
- vangl2 (VANGL planar cell polarity protein 2): (mislocalised) vangl2<tk50f/tk50f> ZDB-PUB-060124-10
- myh9a (myosin, heavy chain 9a, non-muscle): (actin filament decreased accumulation midbrain hindbrain boundary apical region) AB + MO3-myh9a ZDB-PUB-141203-64
- scrib (scribble planar cell polarity protein): (mitotic spindle direction) scrib<rw16/rw16> ZDB-PUB-110103-23; (mitotic spindle direction) WT + MO1-scrib ZDB-PUB-110103-23
- neo1a (neogenin 1a): (cell morphogenesis process quality) AB + CRISPR1-neo1a + CRISPR2-neo1a ZDB-PUB-190811-5; (cell morphogenesis process quality) AB + MO2-neo1a ZDB-PUB-190811-5; (decreased amount) WT + MO2-neo1a ZDB-PUB-040415-3; 1 more
- epb41l5 (erythrocyte membrane protein band 4.1 like 5): (centrosome mislocalised) epb41l5<rw306/rw306>; rw0Tg ZDB-PUB-110131-12; (cell-cell junction broken) epb41l5<rw306/rw306>; rw0Tg ZDB-PUB-110131-12
- lamc1 (laminin subunit gamma 1): (apical part of cell decreased width) lamc1<m86/m86> ZDB-PUB-080825-24; (basal part of cell increased width) lamc1<m86/m86> ZDB-PUB-080825-24
- atp1a1a.1 (ATPase Na+/K+ transporting subunit alpha 1a, tandem duplicate 1): (apical part of cell decreased width) atp1a1a.1<to273a/to273a> ZDB-PUB-080825-24
